# mRNA dihydrouridine synthase activity

Organism: Macaca mulatta
Source: Gene Ontology annotations
Aspect: molecular function
Evidence codes: IEA electronic annotation

Catalysis of the reaction: mRNA-uracil + NAD(P)+ = mRNA-dihydrouridine + NAD(P)H+ + H+.

Genes annotated directly (1):
- DUS3L (dihydrouridine synthase 3 like): enables, IEA

Identifier: GO:0106414
Parent terms: is a RNA dihydrouridine synthase activity
